GO term: actin filament capping
Species: Xenopus laevis
Database: Gene Ontology annotations
Description: The binding of a protein or protein complex to the end of an actin filament, thus preventing the addition, exchange or removal of further actin subunits.
Identifier: GO:0051693
Parent terms: is a negative regulation of actin filament depolymerization; is a negative regulation of actin filament polymerization
Child terms with annotated genes: barbed-end actin filament capping (7); pointed-end actin filament capping (11)
Aspect: biological process
Evidence codes: IEA electronic annotation

Genes annotated directly: acts upstream of or within, IEA (4):
- sptb.L (spectrin beta, erythrocytic L homeolog)
- sptbn4.L (spectrin, beta, non-erythrocytic 4 L homeolog)
- sptbn2.L (spectrin, beta, non-erythrocytic 2 L homeolog)
- sptbn1.L (spectrin, beta, non-erythrocytic 1 L homeolog)

Further genes annotated to more specific terms (18):
- capza1.L (capping actin protein of muscle Z-line subunit alpha 1 L homeolog)
- capza2.L (capping actin protein of muscle Z-line subunit alpha 2 L homeolog)
- capza2.S (capping actin protein of muscle Z-line subunit alpha 2 S homeolog)
- capzb.L (capping actin protein of muscle Z-line subunit beta L homeolog)
- capzb.S (capping actin protein of muscle Z-line subunit beta S homeolog)
- gsn.L (gelsolin L homeolog)
- gsn.S (gelsolin S homeolog)
- lmod1.S (leiomodin 1 S homeolog)
- lmod2.L (leiomodin 2 L homeolog)
- lmod2.S (leiomodin 2 S homeolog)
- lmod3.L (leiomodin 3 L homeolog)
- lmod3.S (leiomodin 3 S homeolog)
- tmod1.L (tropomodulin 1 L homeolog)
- tmod2.L (tropomodulin 2 L homeolog)
- tmod3.L (tropomodulin 3 L homeolog)
- tmod3.S (tropomodulin 3 S homeolog)
- tmod4.L (tropomodulin 4 L homeolog)
- tmod4.S (tropomodulin 4 S homeolog)
